GO term: recycling endosome membrane
Species: Mus musculus
Database: Gene Ontology annotations
Description: The lipid bilayer surrounding a recycling endosome.
Identifier: GO:0055038
Parent terms: is a endosome membrane; part of recycling endosome
Aspect: cellular component
Evidence codes: EXP inferred from experiment; IBA biological aspect of ancestor; IC inferred by curator; IDA direct assay; IEA electronic annotation; ISO sequence orthology; ISS sequence or structural similarity

Genes annotated directly (45):
- Abhd17a (abhydrolase domain containing 17A): located in, ISO; IEA
- Abhd17b (abhydrolase domain containing 17B): located in, IDA PMID:27307232; IEA; ISO
- Aqp2 (aquaporin 2): located in, IC PMID:10191086
- Atg9a (autophagy related 9A): located in, EXP PMID:27587839; ISS; IEA; ISO
- Atg9b (autophagy related 9B): located in, ISS
- Atp13a4 (ATPase type 13A4): located in, IDA PMID:29505581; IEA
- Atp9a (ATPase, class II, type 9A): located in, EXP PMID:36604604; ISS; IEA; ISO
- Bok (BCL2-related ovarian killer): located in, IDA PMID:23429263; IEA
- Cftr (CF transmembrane conductance regulator): located in, ISS; IEA
- Clcn3 (chloride channel, voltage-sensitive 3): located in, EXP PMID:26342074; EXP PMID:28972156; IDA PMID:26342074; IEA
- Fzd7 (frizzled class receptor 7): located in, ISO
- Insr (insulin receptor): located in, EXP PMID:27322061; IEA
- Lamp5 (lysosomal-associated membrane protein family, member 5): located in, IDA PMID:17215451
- Ldlr (low density lipoprotein receptor): located in, ISO
- Mcoln2 (mucolipin 2): located in, EXP PMID:26432893; IEA; ISO
- Neu3 (neuraminidase 3): located in, IDA PMID:17708748; IEA; ISO
- Pigr (polymeric immunoglobulin receptor): located in, ISO
- Rab10 (RAB10, member RAS oncogene family): located in, ISS; IEA
- Rab11b (RAB11B, member RAS oncogene family): located in, IDA PMID:10942597; IEA
- Rab12 (RAB12, member RAS oncogene family): located in, IDA PMID:21718402; IEA
- Rab17 (RAB17, member RAS oncogene family): is active in, IBA | located in, EXP PMID:21291502; EXP PMID:22291024; EXP PMID:9490718; IDA PMID:9624171; 1 more
- Rab8a (RAB8A, member RAS oncogene family): located in, EXP PMID:18094055; ISS; IEA; ISO
- Rap2a (RAS related protein 2a): located in, IDA PMID:19061864; IEA; ISO
- Rap2b (RAP2B, member of RAS oncogene family): located in, IDA PMID:19061864; IEA
- Rap2c (RAP2C, member of RAS oncogene family): located in, IDA PMID:19061864; IEA
- Scamp3 (secretory carrier membrane protein 3): is active in, IBA
- Scamp4 (secretory carrier membrane protein 4): is active in, IBA
- Scamp5 (secretory carrier membrane protein 5): is active in, IBA | located in, IEA; ISO
- Slc11a2 (solute carrier family 11 (proton-coupled divalent metal ion transporters), member 2): located in, EXP PMID:16475818; IEA
- Slc1a1 (solute carrier family 1 (neuronal/epithelial high affinity glutamate transporter, system Xag), member 1): located in, IDA PMID:30840898; IEA
- Slc26a7 (solute carrier family 26, member 7): located in, EXP PMID:16524946; IEA; ISO
- Slc31a1 (solute carrier family 31, member 1): located in, EXP PMID:24167251; ISS; IEA; ISO
- Slc36a2 (solute carrier family 36 (proton/amino acid symporter), member 2): located in, IDA PMID:14600155; IEA
- Slc39a4 (solute carrier family 39 (zinc transporter), member 4): located in, IDA PMID:14612438; IEA; ISO
- Slc9a6 (solute carrier family 9 (sodium/hydrogen exchanger), member 6): located in, EXP PMID:23303939; EXP PMID:24035762; IEA; ISO
- Slc9a9 (solute carrier family 9 (sodium/hydrogen exchanger), member 9): located in, EXP PMID:24065030; EXP PMID:29362376; IEA; ISO
- Slc9b2 (solute carrier family 9, subfamily B (NHA2, cation proton antiporter 2), member 2): located in, EXP PMID:32956652; IEA
- Snx18 (sorting nexin 18): is active in, ISS; ISO | located in, ISS; IEA
- Sorcs2 (sortilin-related VPS10 domain containing receptor 2): located in, IDA PMID:30840898; IEA
- Stx11 (syntaxin 11): located in, ISS; ISO
- Syt11 (synaptotagmin XI): located in, EXP PMID:23303671; EXP PMID:28686317; ISS; IEA; 1 more
- Tfrc (transferrin receptor): located in, ISO; IEA
- Tpcn1 (two pore channel 1): located in, IDA PMID:28855648; IEA
- Vps13b (vacuolar protein sorting 13B): located in, EXP PMID:30962439; IEA
- Zdhhc2 (zinc finger, DHHC domain containing 2): located in, IDA PMID:21471008

Genes annotated directly: located in, ISS; IEA; ISO (31):
Rab13 Atp11b Vamp3 Atp11c Gria1 Cmtm6 Slc30a10 Sorl1 Cd274 Abhd17c Abcb11 Slc9a3 Micall1 Gga3 Rab11a Slc9a7 Clip3 Inpp4a Stx12 Stx6 Nsg1 Clcn4 Dync1li1 Ntrk1 Entrep1
Zfyve27 Rab4a Slc9a5 Mtmr4 Wipi1 Atp13a3

Genes annotated directly: located in, IEA (8):
Acap1 Plekhb2 Rab11fip2 Rab11fip5 Rffl Slc31a2 Syt5 Washc1

Genes annotated directly: located in, IEA; ISO (6):
Gripap1 Ndrg1 Pacsin2 Pdlim4 Rac1 Vti1b

Genes annotated directly: is active in, IBA | located in, ISS; IEA; ISO (11):
Arf6 Baiap3 Ehd1 Ehd2 Ehd3 Ehd4 Lztr1 Rab11fip3 Rab11fip4 Scamp1 Scamp2
